phospholipid transport (GO:0015914)
Caenorhabditis elegans, WormEnrichr library GO Biological Process GeneRIF Predicted zscore

Set type: genes predicted for the term from their co-expression with genes already linked to it

Genes (200):
aakg-1, adm-2, aex-3, agef-1, akap-1, atx-2, azin-1, B0546.3, bar-1, bath-40, bris-1, btbd-10, C01F1.6, C15H9.4, C34B4.2, C34F6.10, C36B1.9, camt-1, cdap-2, cdh-1, cdk-12, cebp-1, cest-26, chc-1, clp-4,
cnt-1, cyld-1, daf-2, daf-4, daf-5, daf-8, dapk-1, dgk-1, dgk-4, dgk-5, dhhc-8, dkf-2, dnbp-1, dnj-25, dock-11, dyn-1, eat-17, eat-6, egl-10, egl-4, egl-8, ego-2, epg-5, etr-1, F22G12.4,
F28C1.3, F32B5.7, F53C11.5, F56C9.10, fnip-2, frm-7, fzr-1, gck-4, gcy-28, gem-1, gldi-2, glt-4, gpb-1, gpcp-1, grk-2, hda-4, hecd-1, hgap-2, hif-1, hpo-11, hum-1, hxk-2, ida-1, ilcr-1, ilcr-2,
imph-1, ipla-2, itsn-1, jac-1, kcc-2, kdin-1, klf-1, klp-4, larp-1, let-765, lev-10, lfi-1, lin-14, lin-45, lin-59, lip-1, lst-6, mbl-1, mca-3, mgl-2, mnk-1, mpz-1, mtm-10, ncr-1, nep-2,
nhl-2, nhr-27, nhr-6, nhr-88, nkb-1, nrx-1, nte-1, nxf-1, ogdh-1, olrn-1, pad-1, par-1, pcf-11, pde-2, pde-3, pde-6, phkb-1, phkg-1, pifk-1A, piki-1, pis-1, pitr-1, pkc-1, plc-1, pld-1,
plx-1, pmr-1, pod-1, pod-2, ppk-3, pqn-87, ptc-1, ptpn-22, qui-1, R04E5.8, R148.3, rabx-5, rbc-1, rbc-2, rde-12, ret-1, rimb-1, rle-1, rpi-2, rpm-1, scav-2, scpr-1, scrm-1, sec-16A.1, skn-1,
sma-9, T04C9.1, T28B11.1, tax-6, tbc-14, tbc-17, tent-5, toe-4, trpp-8, tsg-101, ttc-7, tub-2, twk-2, ubxn-3, unc-11, unc-116, unc-13, unc-16, unc-18, unc-2, unc-26, unc-33, unc-34, unc-53, unc-79,
vab-1, vhp-1, vps-50, W09D10.4, wdfy-3, xbx-5, Y105C5A.15, Y17G7B.21, Y39A1A.22, Y43F8C.3, Y50D7A.8, Y51F10.3, Y53F4B.18, Y54G2A.26, Y55B1AR.2, Y71G10AR.4, Y71G12B.13, Y75B8A.13, Y92H12A.5, zfh-2, zfp-1, ZK121.2, ZK688.5, zoo-1, ztf-17
